GOMF_ACTIN_BINDING
Homo sapiens, MSigDB 2026.2.Hs, GO molecular function

actin binding

Exact source: GO:0003779

Members (384):
CLMN, WHAMM, SYNE1, ITGB1, EHBP1, EPB41, PAWR, DIAPH3, PLEC, CAPZA2, ABL2, DAAM1, PDLIM3, CD2AP, TLN1, TPM1, WIPF1, DBN1, PHACTR2, EPS8L2, SPEF1, LSP1, WASF3, ABLIM3, INF2,
WIPF2, RCSD1, CTNNAL1, PHACTR4, MARCKSL1, SPIRE1, EFHD2, PLEKHG3, PPP1R9A, ESPNL, TULP1, S100A4, EVL, VCL, IQGAP3, CAP2, ANKRD24, NRAP, JMY, PFN3, EPS8, LASP1, TAGLN3, TRPM7, MYO19,
SPATA32, VASH2, MYOZ2, ABLIM1, PHPT1, TMSB10, SLC6A4, LRRC10, EMD, CGN, TMOD3, LDB3, MYH9, ABRA, CNN3, PACRG, PLS1, MYO10, LIMD2, MEFV, YWHAH, TMOD4, FXYD5, MAP1B, NEBL,
ACTN4, SPTA1, DBNL, PIP, PARVB, TRPC5, LIMCH1, PICK1, EPS8L1, SYNE2, TWF2, KLHL1, MYO16, PHACTR1, PXK, CAPG, AIF1L, SPTBN1, ADCY8, TLN2, ARPC5, ABITRAM, ALKBH4, CDK5R2, VIL1,
ERMN, GC, FMN1, PFN4, PLEKHH2, KBTBD13, DMTN, GAS2L2, MYO1F, SAMD14, MYH7, ARPC2, FMN2, MYO9B, AIF1, MYH14, MYO18B, WIPF3, POF1B, HNRNPU, CXCR4, TPM3, CNN2, FSCN2, ADD3,
CTNNA1, IPP, CORO1B, ARPC1B, MYH2, FERMT2, PRKCE, AVIL, ARPC1A, SPTB, GIPC1, ACTR2, TBC1D21, SNCA, MICAL3, GJB6, MYH3, LRRK2, GBP1, SHTN1, HOOK1, FLNC, PDLIM7, XIRP2, VILL,
GAS2L1, VPS18, FLNB, CCR5, MYL2, BCL7B, LMOD2, ANG, MSRB2, SHROOM2, SYNPO2L, CNN1, MAPT, PDLIM1, MYO1A, PDLIM2, WASF1, TTN, WAS, MYO6, ARPC4, HIP1R, TPRN, NCALD, CFL1,
TNNI2, BLOC1S6, SORBS1, MYO1D, CAPZB, DIAPH2, EEF2, CLASP2, GAS2, P4HB, TNNC1, DYRK1A, CAPZA1, MARCKS, PFN2, COBL, MYRIP, EPB41L2, NF2, FERMT1, NEXN, WASL, ACE, GMFG, EPS8L3,
ESPN, AJUBA, FMNL2, MICAL2, GAS2L3, CORO6, TMSB4X, MYH8, CALD1, CEACAM1, TPM4, MYO9A, EGFR, EZR, FLNA, GCSAM, MICAL1, EPB41L1, LUZP1, TNNI3, MSN, MYL4, TAGLN2, KPTN, ABLIM2,
AMOTL2, CORO2B, SHROOM3, MPRIP, WASH3P, UACA, ADD1, CROCC, CAPZA3, PDLIM5, HOMER2, COBLL1, TMSB15C, LIMA1, PFN1, MISP, SSH3, MYH6, ACTN3, ANXA8, SYNPO, MYO1E, IQGAP2, SYNPO2, CFL2,
PRICKLE4, VASH1, CTNNA2, TMSB15B, MICALL1, TMOD1, ALDOA, TWF1, SPTBN4, LMOD3, MAP1S, CORO1C, IMPACT, TNNT3, NOS3, TNNT2, PHACTR3, HCLS1, SMTN, SYNE3, SPIRE2, FMNL3, HPCA, AFDN, NOD2,
MAEA, DAAM2, HIP1, PTK2, ARPC3, PLS3, TMSB4Y, GSN, MYL3, ACTN1, ANKRD35, WDR1, TMOD2, TLNRD1, MYH13, HDGF, MYO1B, SVIL, EHBP1L1, MICALL2, UTRN, KIF18A, TMSB15A, VPS16, CAMSAP3,
CACNB2, TPM2, ACTN2, EPB41L3, GMFB, FSCN3, ACTR3, OPHN1, ABI3, CTNNA3, FHOD3, DMD, ANTXR1, SPTBN5, DSTN, ANLN, TRIOBP, MYH10, FHDC1, PPP1R9B, BIN1, SCIN, MTSS2, ADD2, CAP1,
SPTAN1, VASP, DAG1, MSRB1, PARVG, MACF1, KLHL2, PKNOX2, ITPRID2, NEB, PARVA, RDX, ARHGAP27, PDLIM4, CORO1A, XIRP1, CORO2A, RUSC1, LCP1, FLII, PPP1R42, MYO18A, SHROOM4, FSCN1, TNNC2,
CYFIP1, PRKN, MLPH, CDK5R1, MAP1A, SSH1, SHROOM1, MRTFA, FHL3, TRPV4, ABL1, CCDC88A, MYH4, MYH11, MYH1, FHOD1, CORO7, DIAPH1, FMNL1, WASF2, RAI14, SPTBN2, MTSS1, SLC6A2, TMEM201,
SSH2, MYO7A, COTL1, IQGAP1, PANX1, KCNMA1, MYH7B, MYH15, LMOD1
